# PRDM1 (PR/SET domain 1)

Organism: Homo sapiens
Source: ChEA3, ARCHS4 co-expression library
Content: the 300 genes whose expression follows the factor's most closely across public RNA-seq samples

Co-expressed genes (300):
MAF, ATP6V1G1P6, STK17B, SUSD6, RDH10, TNFRSF4, KCNJ3, BATF, B2M, RNF213, GALR2, GPR171, CD2, IL2RA, PSMB4, APOBEC3C, ST8SIA4, RAB27A, CD3G, JAK3, CDV3, IL2RG, CYTIP, CST7, TRAC,
IL32, CASP4, CKS1BP5, MCOLN2, CCL5, TRIM38, CD3D, CTLA4, IRF4, SAMSN1, TNFRSF18, CAPZA1, CCL3, SETD1B, NKG7, HAVCR2, TNFRSF25, GZMB, STK4, PPP2R5C, CD53, LAG3, IGFLR1, PIM2, APOBEC3G,
MAT2B, ADAM19, TNFAIP8, ZNF487, CD70, RGS1, TIGIT, HECA, TTC39C, CD48, LCP2, SH2D2A, PEBP1P3, CDC42SE2, CD8A, ARF6, GMFG, PYHIN1, APOBEC3F, CCL4, AKAP13, CD96, CLECL1, TRAV27, GPRIN3,
SDF2L1, TRAJ47, OSTF1, RHOH, PSMB9, CD28, GNLY, GBP2, SLA, DTX3L, PTPRC, SRGN, CCR6, CREM, HCST, SP140, FGF23, TMSB4XP2, TRBV9, HCLS1, CLEC2D, PIK3CG, FNBP1, ZBED2, SP110,
RORA, PCED1B, TRBC2, NFKBIZ, CCL4L2, RBPJ, ARAP2, TRAT1, ANXA2R, PTPRCAP, UBE2B, IFI16, IL12RB1, SH2D1A, ARPC2, ALOX5AP, CD3E, GLTP, LPXN, IL10RA, IKZF3, ATXN1, MOB1A, IKZF1, TMSB4XP1,
PRADC1P1, PLEKHA2, RNF19A, TCF23, ARID5B, RPL36AP45, TRDV3, RASSF5, TRAF3IP3, CD27, APOBEC3D, SERPINB9, GPR65, APOL2, CD226, MAP4K1, ERAP2, GZMA, SLFN12L, RELB, IL21, ERN1, SAR1A, TRBC1, CXCR6,
TRDJ3, TNFRSF1B, SEPTIN1, TRBJ2-1, TMEM154, RNF149, PTPN7, SP100, SIT1, SIRPG, RAP2C, ARHGDIB, IFI35, HLA-A, MPZL3, ENTPD1, RUNX2, APOL6, TAP1, FAS, PHF11, ZC3H12D, DOCK8, SLAMF1, LCK,
PRF1, GALM, SYTL3, CASP1, H2AZP1, TMSB10P1, CLEC2B, STING1, CD52, TRAJ33, CTSW, TRBJ1-5, TRAV25, FYB1, HERPUD2, DUSP5, TAPBP, PSMB8, WIPF1, TNFAIP3, HERPUD1, U2AF1L4, ITGAL, RAC2, ARID5A,
TRAJ49, OTULIN, NCCRP1, SERINC5, ITK, LAT, ARHGAP15, DOCK10, TRGJ1, TRGJ2, CFLAR, ANKRD44, SH3KBP1, LCP1, BCL2L11, TNFRSF9, CCR4, TNFSF14, WHAMM, EVI2A, CXCR4, SVIL2P, LAX1, CEACAM21, IL21R,
IRAK4, NMRK1, PSMB10, SLFN5, ARPC4, LAPTM5, ZC3HAV1, HLA-E, SH3BGRL3, PIK3R5, ICOS, NCR3, TRIM22, TUBB, CLEC7A, SEPTIN7P7, ISG20, GIMAP4, EDEM1, AHCY, IAH1, LRRFIP1, APOBEC3H, IPCEF1, CXCR3,
TBC1D22A, ZNF557, CD247, CCR5, CDC42, OTOP1, GVINP1, IL7R, PARP14, KLK14, ZNF101, IRF1, BCL2, CRYBG1, NLRC5, RPS26P15, TOB1, LTB, RPS26P47, KLRD1, AKNA, STAT2, PEBP1, GPR132, ARHGAP25,
ABI3, GPR183, RPL18AP15, EML4, SCRN1, APBB1IP, COX20P2, B4GALT1, RPS26P31, ACAP1, BCL10, GBP5, BTN3A1, DNAJC3, P2RY10, SLFN13, BIRC3, TMEM150B, MVP, MYO1G, CD4, STK10, EVI2B, GNGT2, CYLD
